Gene list: BL2751 (SNW1)
Species: Homo sapiens
Database: Harmonizome dataset NURSA Protein Complexes
Set type: protein complex
Association: protein-protein complex associations by identification of protein in complex recovered using IP-MS
Measurement: protein complex by immuno-precipitation followed by mass spectrometry

Genes (153):
ZMYM1, DHX8, CRNKL1, EPB41L2, HSPB1, NUMA1, DDIT4, CCT3, CSTA, FLNA, DDX17, RIF1, XAB2, HOMER3, SF3B1, SNRPE, RPL5, HCFC1, ETS2, DNAJC17, CSTF2, SNRPD1, SNRPG, HSPA8, EEF1D,
PCBP2, LMNA, PAF1, SMARCA5, TUBB4B, GCFC2, ARHGEF2, EMSY, ADAR, SQSTM1, SNW1, RPL13, SNX29, SLX1A, SCYL2, SRA1, SLTM, HSPA1L, MGME1, RPS3A, DLAT, HRNR, TOP2A, RPS27A, VIM,
DSP, GPATCH1, CCDC198, TMPO, DDX3X, PPIL1, RPL23AP5, HNRNPU, TUBA1C, ILF3, TFIP11, AWAT2, CLASP1, SYMPK, ISY1, TUBB2B, CD2BP2, DDX5, AMH, COPG1, RPLP2, GRAMD2A, HSPD1, PRPF19, TPR,
HNRNPA3, AMBRA1, SFPQ, RPL11, SF3B3, FIP1L1, JPH4, CLTC, RPS3, TUBB, RACGAP1, CDC5L, HNRNPM, SHTN1, TP53BP1, H2AC25, HSPA5, HSPA6, SNRPA, UBAP2L, PAXBP1, H2BC21, UBA52, AQR, DHX38,
PPIE, SAAL1, HSPA1B, GATAD2B, CHGB, CDSN, BRD1, SNRPF, PUF60, RDH14, KDM4C, RGS21, DSG1, ESS2, GRID2IP, B3GNT1, EIF4A3, HNRNPAB, IARS1, PLRG1, TERF2IP, CCAR2, SMC3, TUBB3, DHX15,
STX19, RCN1, MTA2, FCRL1, NUCLEOLIN, SNRNP200, EXOSC9, BCAS2, MATR3, NUP107, FOXG1, RPL12, TPX2, GTF2IRD1, PRPF8, EFTUD2, CREB3L1, HNRNPA2B1, NAT10, RPLP1, HNRNPUL2, HNRNPC, HSPA9, PDHB, LAMB4,
DRC2, TULP3, SMC1A
